Transcription factor: ZBTB48 (zinc finger and BTB domain containing 48)
Species: Homo sapiens
Database: ChEA3 tissue library, brain
Content: genes co-expressed with the factor in samples of this tissue

Co-expressed genes (300):
SAA3P, RP11-69I13.1, WIZP1, ZNF221, RP11-113K21.1, AC005517.3, MCM6, IPO9, DUX4L26, HMGB3P4, CHKB, TPM3P4, RP11-101E5.7, RP11-632C17__A.1, KLRB1, C1QL2, KLF12, RP11-454L9.2, ABITRAM, NFATC1, VSTM1, PSMC5, MORF4L1P1, SAP130, TGM5,
ESYT1, RP3-468K18.5, PTPRM, PDE8A, SYT6, MLLT10, UCN2, SPECC1L, RHOV, OR6K1P, TMCC1, ARGFX, RPS15AP10, OBSCN-AS1, FHOD1, EXO5, CLCN6, RDH10, TREML2, DBNL, ZNF586, RGS12, TRIM26, PHF1, DEFB122,
SAMD10, ELMO2P1, ZNF658B, COL4A6, REXO1L6P, ZNF605, ACTA1, RASIP1, SLCO4A1, PABPC4L, RP11-62H7.2, ZWINT, CEP95, RAB3IP, FDPSP8, ATP5PBP1, EXT2, DIP2C-AS1, PPP1R15A, RSRC1, CA5BP1, LHFPL2, KRTAP13-2, OXSR1, RP11-432M8.12,
RP11-466F5.4, XKR3, OR51A3P, ELOA2, OR5S1P, GPR78, ADGRD1, LINC03041, SNRPEP10, RPS20P25, MRGBP, CTD-3187F8.12, MTND6P2, DNAJB13, GINS4, AL672296.1, SIDT2, NKAIN1P1, SAYSD1, TMEM87B, IGBP1P4, IKBKG, MUC13, OR7E156P, PRELID2,
GANC, CNOT11, MTND6P9, RP11-549L6.2, RP11-456J20.1, HDAC6, TRMT44, TRIM28, ZIM2, OR5AM1P, ROR1, RNF7P1, MYL6, ELOA3BP, IGHVII-28-2, AC069257.6, TIMELESS, MTND1P28, RP11-12L8.2, NRF1, RNASET2, CNTNAP3B, HLX, ZNF577, OR5P3,
RPL13AP6, EIF2S2P5, P2RY6, VN1R84P, CEP104, CELA3B, RP11-266L9.6, KIF22, HDAC10, SOX9, IVD, RP11-700P18.1, ZNF528, ABCF3, LNPEP, AC004980.9, RNF123, RPL35AP31, FAM163A, GALNTL5, AC074141.1, TULP3, RP11-841C19.1, HTR3B, NOS2P3,
PACS1, CTR9, SLC35E2B, RP11-693N9.2, KANSL1, LAMB2, ARID1A, ZBTB41, ALOX15, SIAH3, DMWD, LEAP2, RNF103, RP11-231C14.4, LA16C-431H6.6, PATE2, ZNF488, ZNF670-ZNF695, PAICSP6, EZH1, ZFHX2, STK33, NDST4, ZNF236, GUCA1B,
AC093838.4, RP1-168P16.3, DPY19L2, GTSF1, FTLP10, TMEM260, TBCD, BZW2, ZNF551, FER1L4, ARMH4, MRTFA, MTND6P24, STX17, FBXO7, SCGB1A1, WIPI1, GHRL, AC006483.5, ZNF57, RP11-74M13.5, RAI1, TRIM33, DHX38, FIGNL1,
CCDC40, RHBDF1, WSB1, EEF1G, NUP210, MAN2C1, CRYZL1, ARAP1, PPIAL4E, TUBGCP6, MPST, CTC-250P20.1, IL31, AC243756.1, DASS-161H22.6, PIP4K2C, CCDC24, SPMIP11, AC114812.9, CIROZ, KLHL22, SNTN, TVP23BP1, METTL15P3, PHKG2,
GIN1, TBC1D13, COX7B2, AL353662.1, BCL2L2-PABPN1, SUMF2, AGGF1P8, TMSB4Y, RP11-136I13.2, LMF2, RP11-544A12.5, RP11-402K9.1, TTC34, SLC14A2, MUC4, INSR, FEZF1, SVOPL, NOS3, MED12, ZNF571, RP11-639E23.1, U2SURP, POGZ, AC079355.1,
IMP4, GFI1B, HNRNPL, ZNF615, SH2D6, NPEPL1, GABRE, ZMYM3, TRIM60P14, AK4P3, GPR63, ZSWIM8, TYSND1, RPS3AP42, GPSM1, FBH1, KRCC1, MGRN1, DLX5, RP11-1212A22.4, CLCN3P1, TSSC2, RP11-10O17.1, ANKRD20A10P, DBNDD1,
UBA1, PABPC1L, TFEC, CDK5RAP3, RBM5, PHACTR1, MTND6P15, H1-0, CERKL, OR8S1, HACL2, SCNN1D, POMGNT1, BLCAP, AC005077.5, WDR6, BTRC, IL27RA, C9orf72, GPR21, VAV3, XRCC6, CDH26, DLX2, TMPRSS11B
